# midgut development (GO:0007494)

Organism: Homo sapiens
Source: miEAA, GO Annotations indirect mature

microRNAs (7):
hsa-miR-125b-5p, hsa-miR-20a-3p, hsa-miR-218-5p, hsa-miR-324-5p, hsa-miR-326, hsa-miR-331-3p, hsa-miR-338-3p
